Transcription factor: THAP9 (THAP domain containing 9)
Species: Homo sapiens
Database: TransmiR v3, ChIP-seq

Level 1: binding at a predicted promoter (80):
hsa-mir-4757 hsa-mir-4706 hsa-mir-3913-1 hsa-mir-146b hsa-mir-129-2 hsa-mir-639 hsa-mir-647 hsa-mir-1271 hsa-mir-6505 hsa-mir-1227 hsa-mir-1302-10 hsa-mir-6859-2 hsa-mir-335 hsa-mir-4737 hsa-mir-3928 hsa-mir-12130 hsa-mir-6825 hsa-mir-6515 hsa-mir-8076 hsa-mir-4755 hsa-mir-6796 hsa-mir-6073 hsa-mir-4785 hsa-mir-7976 hsa-mir-1301
hsa-mir-5192 hsa-mir-23b hsa-mir-4522 hsa-mir-658 hsa-mir-3126 hsa-mir-6081 hsa-mir-21 hsa-mir-4681 hsa-mir-1538 hsa-mir-4750 hsa-mir-548f-3 hsa-mir-24-1 hsa-mir-3064 hsa-mir-4728 hsa-mir-103a-1 hsa-mir-3184 hsa-mir-12136 hsa-mir-4678 hsa-mir-6529 hsa-mir-1302-3 hsa-mir-4784 hsa-mir-4638 hsa-mir-4793 hsa-mir-5692c-2 hsa-mir-3180-4
hsa-mir-548b hsa-mir-626 hsa-mir-1914 hsa-mir-12119 hsa-mir-5047 hsa-mir-670 hsa-mir-8075 hsa-mir-197 hsa-mir-12122 hsa-mir-3121 hsa-mir-4633 hsa-mir-1180 hsa-mir-4712 hsa-mir-3202-1 hsa-mir-12127 hsa-mir-128-1 hsa-mir-3661 hsa-mir-3913-2 hsa-mir-4520-2 hsa-mir-5696 hsa-mir-6784 hsa-mir-5004 hsa-mir-5194 hsa-mir-10397 hsa-mir-4660
hsa-mir-27b hsa-mir-26a-1 hsa-mir-7-3 hsa-mir-6789 hsa-mir-4667

Level 2: binding at a promoter supported by high-throughput data (229):
hsa-mir-6800, hsa-mir-6752, hsa-mir-4512, hsa-mir-1285-1, hsa-mir-3115, hsa-mir-5094, hsa-mir-933, hsa-mir-6894, hsa-mir-6748, hsa-mir-3656, hsa-mir-4511, hsa-mir-877, hsa-mir-30b, hsa-mir-6766, hsa-mir-6133, hsa-mir-3150a, hsa-mir-7703, hsa-mir-6878, hsa-mir-4751, hsa-mir-6735, hsa-mir-484, hsa-mir-6780b, hsa-mir-1291, hsa-mir-5582, hsa-mir-4774,
hsa-mir-548l, hsa-mir-6816, hsa-mir-6728, hsa-mir-6869, hsa-mir-1244-1, hsa-mir-636, hsa-mir-644a, hsa-mir-548e, hsa-mir-940, hsa-mir-1304, hsa-mir-6070, hsa-mir-628, hsa-mir-4503, hsa-mir-1307, hsa-mir-5089, hsa-mir-659, hsa-mir-580, hsa-mir-6790, hsa-mir-6804, hsa-mir-6862-2, hsa-mir-597, hsa-mir-4771-2, hsa-mir-6826, hsa-mir-301a, hsa-mir-5588,
hsa-mir-7106, hsa-mir-6801, hsa-mir-5001, hsa-mir-6848, hsa-mir-5697, hsa-mir-609, hsa-mir-4315-1, hsa-mir-5006, hsa-mir-454, hsa-mir-664a, hsa-mir-6895, hsa-mir-1288, hsa-mir-4745, hsa-mir-5009, hsa-mir-4730, hsa-mir-624, hsa-mir-6837, hsa-mir-3142, hsa-mir-586, hsa-mir-103a-2, hsa-mir-4642, hsa-mir-2110, hsa-mir-4453, hsa-mir-7109, hsa-mir-6834,
hsa-mir-4449, hsa-mir-6840, hsa-mir-550a-2, hsa-mir-6125, hsa-mir-625, hsa-mir-1226, hsa-mir-562, hsa-mir-4738, hsa-mir-4504, hsa-mir-627, hsa-mir-2278, hsa-mir-548ar, hsa-mir-2277, hsa-mir-761, hsa-mir-3654, hsa-mir-5706, hsa-mir-3165, hsa-mir-6785, hsa-mir-2909, hsa-mir-1236, hsa-mir-4721, hsa-mir-578, hsa-mir-5585, hsa-mir-6885, hsa-mir-4720,
hsa-mir-2116, hsa-mir-4707, hsa-mir-4440, hsa-mir-4786, hsa-mir-6873, hsa-mir-6511b-2, hsa-mir-3153, hsa-mir-630, hsa-mir-6512, hsa-mir-3130-2, hsa-mir-4781, hsa-mir-3662, hsa-mir-6852, hsa-mir-4657, hsa-mir-4441, hsa-mir-6506, hsa-mir-4485, hsa-mir-4659a, hsa-mir-4470, hsa-mir-548o-2, hsa-mir-6862-1, hsa-mir-3655, hsa-mir-4742, hsa-mir-588, hsa-mir-6755,
hsa-mir-4448, hsa-mir-548bb, hsa-mir-4515, hsa-mir-3140, hsa-mir-320a, hsa-mir-6879, hsa-mir-3146, hsa-mir-3136, hsa-mir-8055, hsa-mir-6516, hsa-let-7g, hsa-mir-4644, hsa-mir-1255b-2, hsa-mir-30c-1, hsa-mir-6501, hsa-mir-6797, hsa-mir-1322, hsa-mir-6798, hsa-mir-4782, hsa-let-7i, hsa-mir-3128, hsa-mir-6759, hsa-mir-30e, hsa-mir-7111, hsa-mir-6812,
hsa-mir-3122, hsa-mir-6751, hsa-mir-3677, hsa-mir-4804, hsa-mir-6802, hsa-mir-6741, hsa-mir-6758, hsa-mir-8077, hsa-mir-6853, hsa-mir-943, hsa-mir-3691, hsa-mir-3607, hsa-mir-4315-2, hsa-mir-3158-1, hsa-mir-3192, hsa-mir-623, hsa-mir-4263, hsa-mir-499a, hsa-mir-32, hsa-mir-1287, hsa-mir-3916, hsa-mir-762, hsa-mir-5000, hsa-mir-6890, hsa-mir-1278,
hsa-mir-1539, hsa-mir-4295, hsa-mir-7851, hsa-mir-4779, hsa-mir-6803, hsa-mir-4434, hsa-mir-6806, hsa-mir-591, hsa-mir-186, hsa-mir-4438, hsa-mir-5091, hsa-mir-1289-1, hsa-mir-544b, hsa-mir-6844, hsa-mir-548aw, hsa-mir-564, hsa-mir-6847, hsa-mir-30d, hsa-mir-423, hsa-mir-4727, hsa-mir-4744, hsa-mir-2467, hsa-mir-6859-3, hsa-mir-589, hsa-mir-553,
hsa-mir-3198-2, hsa-mir-1292, hsa-mir-632, hsa-mir-3646, hsa-mir-6514, hsa-mir-6832, hsa-mir-4723, hsa-mir-146a, hsa-mir-6781, hsa-mir-4444-1, hsa-mir-3651, hsa-mir-4766, hsa-mir-555, hsa-mir-4765, hsa-mir-593, hsa-mir-4795, hsa-mir-6854, hsa-mir-3163, hsa-mir-5687, hsa-mir-6868, hsa-mir-1248, hsa-mir-3680-1, hsa-mir-3157, hsa-mir-6877, hsa-mir-340,
hsa-mir-6866, hsa-mir-1281, hsa-mir-4639, hsa-mir-7-1
